phosphothreonine residue binding
Gallus gallus, Gene Ontology annotations

Binding to a phosphorylated threonine residue within a protein.

Identifier: GO:0050816
Parent terms: is a protein phosphorylated amino acid binding
Aspect: molecular function
Evidence codes: IEA electronic annotation

Genes annotated directly (2):
- FBXW7 (F-box and WD repeat domain containing 7): enables, IEA
- NEDD4 (NEDD4 E3 ubiquitin protein ligase): enables, IEA
